myotonia congenita
Xenopus laevis, Alliance of Genome Resources disease annotations

A muscle tissue disease that is characterized by slow muscle relaxation associated with hyperexcitation of the muscle fibres.

Identifier: DOID:2106
Synonyms: Batten Turner congenital myopathy; Congenital Myotonia; Generalized Myotonia; Generalized Myotonias; myotonia levior; Thomsen and Becker disease
Parent terms: is a physical disorder; is a congenital myopathy; is a myotonic disease; is a Nervous System Heredodegenerative Disorders
Evidence codes: IEA electronic annotation

Associated genes (2):
- scn4a.L (sodium channel, voltage gated, type IV alpha subunit L homeolog): implicated via orthology, IEA based on SCN4A (Hsa)
- scn4a.S (sodium channel, voltage gated, type IV alpha subunit S homeolog): implicated via orthology, IEA based on SCN4A (Hsa)
